# autosomal recessive nonsyndromic deafness 1B

Organism: Rattus norvegicus
Source: Rat Genome Database disease ontology annotations
Evidence codes: ISO sequence orthology

An autosomal recessive nonsyndromic deafness that is characterized by prelingual onset with usually stable hearing loss and has material basis in mutation in the GJB6 gene on chromosome 13q12.

Genes annotated directly (2):
- Gjb2 (gap junction protein, beta 2): ISO from ClinVar PMID:10049954; ISO from ClinVar PMID:9600457
- Gjb6 (gap junction protein, beta 6): ISO from CTD; ISO from OMIM; ISO from ClinVar PMID:10471490

Identifier: DOID:0110476
Synonyms: autosomal recessive deafness 1B; AUTOSOMAL RECESSIVE NONSYNDROMIC HEARING LOSS 1B; DFNB1B
Parent terms: is a autosomal recessive nonsyndromic deafness
